Phenotype: increased circulating hyaluronic acid level
Species: Mus musculus
Database: Mouse Genome Informatics, Mammalian Phenotype annotations of single-gene genotypes
Description: more than the expected amount in the blood of hyaluronic acid, an anionic nonsulfated glycosaminoglycan containing the constituent sugars: glucuronic acid and glucosamine
Identifier: MP:0014427
Synonyms: elevated circulating hyaluronan level
Parent terms: is a increased hyaluronic acid level; is a abnormal circulating hyaluronic acid level

Genes whose perturbation gives this phenotype (3):
- Hyal2 (hyaluronoglucosaminidase 2): Hyal2<tm1.1Bfla>/Hyal2<tm1.1Bfla> PMID:18772348
- Wrn (Werner syndrome RecQ like helicase): Wrn<tm1Led>/Wrn<tm1Led> PMID:16330174
- Stab2 (stabilin 2): Stab2<tm1Ami>/Stab2<tm1Ami> PMID:22371575
